Organism: Rattus norvegicus
Source: Gene Ontology annotations
Aspect: biological process
Evidence codes: IEA electronic annotation; ISO sequence orthology

Genes annotated directly: involved in, IEA; ISO (8):
Actr5, Ino80, Ino80b, Ino80c, Ino80d, Ino80e, Nfrkb, Ruvbl2

Genes annotated directly: involved in, ISO (8):
Actl6a, Yy1, Tfpt, Nucks1, Ruvbl1, Uchl5, Mcrs1, Actr8

Further genes annotated to more specific terms (1):
Pot1

GO term: regulation of DNA strand elongation
Any process that modulates the rate, frequency or extent of DNA strand elongation. DNA strand elongation is the DNA metabolic process in which an existing DNA strand is extended by activities including the addition of nucleotides to the 3' end of the strand.
Identifier: GO:0060382
Parent terms: is a regulation of DNA metabolic process
Regulates: regulates DNA strand elongation
Child terms with annotated genes: positive regulation of DNA strand elongation (1)
